Organism: Caenorhabditis elegans
Source: Gene Ontology annotations
Aspect: biological process
Evidence codes: IMP mutant phenotype

Genes annotated directly (1):
- mtl-1 (Metallothionein-1): involved in, IMP PMID:21124968

GO term: response to lead ion
Any process that results in a change in state or activity of a cell or an organism (in terms of movement, secretion, enzyme production, gene expression, etc.) as a result of a lead ion stimulus.
Identifier: GO:0010288
Parent terms: is a response to metal ion
